Gene set: dorsolateral part of m2A
Species: Mus musculus (genes given as human orthologs)
Database: Harmonizome dataset Allen Brain Atlas Adult Mouse Brain Tissue Gene Expression Profiles
Set type: tissue
Association: gene-tissue associations by differential expression of gene across tissues
Measurement: gene expression by in situ hybridization

High expression (346):
CSF2RA, ASGR2, CIP2A, FAM3B, IFNA4, MAPKAPK3, ABRAXAS1, PCDHGB3, BTNL9, CECR2, RPE65, CFAP184, C12orf56, SPIC, ATPSCKMT, CSRP3, OPTC, NUP35, ZIC3, SPECC1, PMS2, PRKAG3, AP1S2, SLC47A1, CCDC17,
TRIM6-TRIM34, C19orf38, ZFP28, WBP2NL, LIPK, BMP2, IL2RA, TMEM64, NR0B2, C6orf118, EPHB1, MMP10, CEP128, GULP1, ZNF426, NCF4, CD93, MRC2, RRAS, CYB5R2, PTPRN2, USP18, TTLL10, C4orf36, CLPB,
GNAT1, BMP5, HAS3, ZNF473, ADAM30, CRYGD, NINL, CD80, MAP3K6, MAD2L1, CKMT2, KCTD19, LTBP4, CASP4, GPR15, PIGN, NID1, H2BC18, COL1A1, FABP4, KIZ, ATP2B3, HAUS6, BCLAF3, SETD4,
C1orf185, SHBG, ADGRG6, SLC37A4, SEMA7A, EFNA2, SLC6A20, OXLD1, MMP21, STK24, PPIL4, EPG5, WDR44, SLC6A12, CARD11, SH3BP2, SEMA3F, NPHS1, WNT5B, SMC2, RNASE10, EIF2B1, GLDN, SPAST, CCDC121,
PEDS1, SLC16A9, MYL2, PAQR5, FAM151B, PALLD, OR8I2, BNC2, ZBTB44, PRR16, TRPV6, OR13D1, ZNF627, MAD2L1BP, RBM39, KRT16, RLIG1, GATA4, NPHS2, ADAM20, SHROOM4, GLB1, KRT39, PARP10, DHX35,
CFAP119, EFCAB9, TBPL2, RNF111, MROH9, ZNF566, TCHHL1, COL4A6, CCL1, OTOA, EDNRA, SLC26A11, CCDC51, RMP64, SLC25A43, PLA2G4F, TMEM212, ZNF169, CORO6, CD14, PTPRM, MCMDC2, ANXA1, CATSPERG, MIEF2,
FOXD1, OR51D1, ZNF397, WDFY1, ACSBG1, DTL, DKK1, RNASE12, C7, RHOH, SLC16A7, LRRIQ3, GAREM2, MYO1F, S100A13, OR4K2, PLAT, WDFY2, MMP27, ATP13A5, ANKRD53, KLHL6, IQCF5, LRRC19, APOH,
KNL1, GABRG2, TLL1, PLXDC1, PLD4, ARSI, FAM221B, LY9, C16orf95, TXNDC2, CTDSPL, PRDM11, SLC12A3, POU4F3, TNFSF4, TSTD1, RHCG, CATSPERB, TTC16, NID2, CYTH3, CAD, GKAP1, UPP1, SUN3,
HEPACAM, MFNG, C3AR1, LY6G6D, C1orf50, KITLG, THEM5, MOCS3, SLC34A2, HUS1, SLC38A11, POLR2H, CNOT6, RBM27, PCSK6, GSAP, SLC2A2, NEK3, OR1M1, GPR65, WNT5A, SERPINH1, RNF207, CBFB, CENPU,
USP35, NEK2, ARHGAP5, P3H2, SACK1C, RMDN1, LAPTM4A, POU4F2, NRL, B3GNT5, GAPT, ADAD1, HECA, STBD1, DMRTB1, FCGRT, FAM89A, PTH, MAGEE2, CAVIN1, NUDT2, LRRC25, MED1, UBAC1, HEATR5A,
NEMP2, PARP14, IKZF5, VSIG10L, EDEM3, PRORP, ITIH2, LRIG3, RO60, CNTN6, MON1A, GIN1, ITPRID1, KIF22, PTPRB, PSME2, PRX, TRAM1, ZNF526, FAM221A, KLHDC7A, PTPN21, GARIN1B, RAD9A, MRPL46,
KCNMB2, WASHC4, TTC21A, TIMP4, FBXW10, TMEM94, LHX1, POLRMT, MYSM1, GPR141, CCDC125, JMY, CITED1, COMMD7, IP6K3, APPL2, HK3, BRPF3, BRCC3, FMN1, PAQR7, TERF2IP, PFKFB1, EN2, POLG2,
LHPP, CA13, NUP37, CTRB2, GRAP, EIF4A2, CEP76, ODF2, MXRA8, HPSE, CST6, SLMAP, PAIP1, UGT2A2, PDCD2L, TMEM69, GRIN1, ZNF174, WDSUB1, CA9, RPP25, HCN1, ZNRF2, GNG13, RALGAPA2,
PDE5A, PARP12, RIPOR3, GDF10, MAP7D3, PTRHD1, MRRF, MCAT, WRN, L3MBTL4, COL24A1, AIRIM, SUN5, CKAP4, PGPEP1, XCR1, ZNF471, TXLNG, METRN, SLC45A4, SYMPK

Low expression (308):
TLR1, FAM53A, DLGAP3, TNFRSF8, GSX2, CPLANE2, MANSC4, SHISA2, GRHL1, GALNT7, HARS2, GSTM1, ARPC5, MCTS1, AKR1B10, UFSP1, EFL1, INSL6, OTOR, BPIFB1, DLGAP5, FANK1, NIPSNAP3A, FGF3, REG1A,
PLIN1, TSSK4, FOXF1, GPR61, IL6R, MAGEB1, PSAPL1, FGF4, KNG1, MNX1, POC1A, MYCL, CD5L, VPS4A, LAT2, SDK2, ZBTB21, LMO7, EQTN, XIRP2, C19orf67, BCL2L12, CETN3, LRRC14, HAUS1,
TYRP1, OBSCN, YBX1, EGF, TM7SF2, ELF4, TMEM247, C1orf53, MCM4, ARF6, CCDC54, DDX3Y, TEX46, CLEC4G, SRBD1, C10orf62, EIF4EBP3, NAALAD2, ALKBH8, EPPIN, SRPX, PLEK, KLHL15, CIMIP4, PYROXD2,
IL17F, EBPL, EAF2, ZNF488, NOS2, GTF3C5, AHSG, ZNF608, GHRL, UNG, WDR27, EMCN, ARTN, ZNF384, PTBP3, PLGRKT, COQ8B, PGLYRP3, MTBP, OR51I1, CETN2, CLCA2, SLC75A1, ARHGAP25, AUNIP,
NANOG, ADAMTS6, GPRIN2, PRAP1, VIPR2, PTS, SLC5A8, DYDC1, NXPE4, TGFBR1, ICAM1, TAAR6, NADSYN1, PKP4, CASTOR1, PKN2, NMB, SYT8, C2CD4C, DNAL1, THOP1, TMEM39B, NANS, ABHD17C, PON3,
SLC25A31, CSTA, STKLD1, MMRN1, POC1B, NEURL2, PRKAB1, MAP9, ENTREP1, NUCB2, CCDC57, ADGRG4, PAICS, SWSAP1, MFSD2B, TPH1, STRC, ACSS3, ADAMTS18, CCDC185, ACMSD, RALGPS2, INIP, CWC15, TNN,
FBXO42, GPR6, PARD3, UGGT2, KIF11, HTR7, VWA5A, AZIN1, HTR2B, GIMAP8, RNF121, TIPIN, ACAP2, KPRP, LRRC55, WDR72, STK26, C20orf173, LY75, DACH2, AVP, ODAD3, PAPLN, ELOVL7, CMPK1,
PDE8A, MYL6B, SPG11, IZUMO1R, CEP70, GLTPD2, MACO1, ARL15, XRN1, USP51, CDC20, BMP1, KRT34, GPR35, HOXA2, ALG6, ZNF208, PLAC8, NT5DC2, PAFAH2, ATP11B, CPSF4, CCR5, ZNF14, SLC45A2,
FANCG, HM13, RIOX2, DEPDC7, TERF1, TARM1, NAF1, GET4, METTL1, EIF2S1, SIRPB1, SCARA5, HSD17B14, IL2RG, OTULINL, FGD2, CNOT1, RNF223, MTIF2, ACSL4, KRT84, CEP89, PRPF40B, DPH7, NT5C,
SLC68A1, ILKAP, PCGF6, CDC73, ITGA1, NMT2, CYB561D1, PPIL1, SLC13A1, GASK1A, TGM5, MATN2, IFIT1, ERI1, USP53, MYLK3, FABP3, PDIA2, OR2T6, SMIM20, CLDN2, OR4C45, MRPS23, RFC3, ADH7,
SELE, SULT1C2, F13A1, OSGIN1, LLPH, BRICD5, FCF1, MATN1, HMGXB3, ACTN4, TWIST2, E2F7, ACVR1, MYOM3, SSC4D, FDXACB1, COP1, TBC1D8B, FANCD2OS, TPH2, BRF2, PWP1, CSNK1G3, QTRT1, TYROBP,
FAM217B, MYO5B, NALCN, TLX2, IQCE, FABP5, APCS, MTERF1, OR1S1, TRPM1, TRPM6, NHS, LSS, NUMBL, PPFIA2, CCDC134, GJD3, CA12, NUBPL, EPHA3, LPAR3, WDFY4, IL20RA, COBLL1, MYH3,
PRC1, CAMK1G, TRAPPC1, ZSCAN12, DCAF10, KLHDC8B, SERTAD2, MGMT
